Set: Spastic Ataxia
Species: Homo sapiens
Database: Enrichr library GeDiPNet 2023
Set type: genes associated with a disease
Resource: http://gedipnet.bicnirrh.res.in/

Genes (14):
- MARS2 (methionyl-tRNA synthetase 2, mitochondrial)
- MTPAP (mitochondrial poly(A) polymerase)
- TUBB6 (tubulin beta 6 class V)
- AFG3L2 (AFG3 like matrix AAA peptidase subunit 2)
- GLRX5 (glutaredoxin 5)
- TUBB3 (tubulin beta 3 class III)
- PRDM8 (PR/SET domain 8)
- MMADHC (metabolism of cobalamin associated D)
- VAMP1 (vesicle associated membrane protein 1)
- TBCE (tubulin folding cofactor E)
- KIF1C (kinesin family member 1C)
- DARS2 (aspartyl-tRNA synthetase 2, mitochondrial)
- CACNA1G (calcium voltage-gated channel subunit alpha1 G)
- SACS (sacsin molecular chaperone)
